# Colorectal Cancer 10

Organism: Mus musculus
Source: Rat Genome Database disease ontology annotations
Evidence codes: IMP mutant phenotype; ISO sequence orthology

Genes annotated directly (12):
- Rps20 (ribosomal protein S20): ISO from ClinVar PMID:25741868
- Brca2 (breast cancer 2, early onset): ISO from ClinVar PMID:12920083; ISO from ClinVar PMID:17100994
- Myd88 (myeloid differentiation primary response gene 88): ameliorates, IMP PMID:33177648
- Npat (nuclear protein in the AT region): ISO from ClinVar PMID:25741868
- Pold1 (polymerase (DNA directed), delta 1, catalytic subunit): ISO from OMIM; ISO from ClinVar PMID:10074927
- Atm (ataxia telangiectasia mutated): ISO from ClinVar PMID:11443540
- Pole (polymerase (DNA directed), epsilon): ISO from ClinVar PMID:23230001
- Bmpr1a (bone morphogenetic protein receptor, type 1A): ISO from ClinVar PMID:25741868
- Chek2 (checkpoint kinase 2): ISO from ClinVar PMID:22006311
- 4930550C14Rik (RIKEN cDNA 4930550C14 gene): ISO from ClinVar PMID:17968022; ISO from ClinVar PMID:25741868
- Mutyh (mutY DNA glycosylase): ISO from ClinVar PMID:15366000
- Exoc4 (exocyst complex component 4): ISO from ClinVar PMID:25741868

Identifier: DOID:9009054
Synonyms: CRCS10; FAMILIAL COLORECTAL CANCER TYPE X; POLD1-related polyposis and colorectal cancer syndrome
Parent terms: is a colorectal cancer
